NKX1-2 (NK1 homeobox 2)
Homo sapiens, ChEA3 tissue library, osteoblast

Content: genes co-expressed with the factor in samples of this tissue

Co-expressed genes (300):
OLIG2, MYL1, MMP9, POU4F1, SFRP5, NGFR, NKX2-1, WT1, CT45A10, ASB5, ELAVL2, CAMKV, UTF1, MEPE, VGLL2, IRS4, CIR1P2, MYL2, SHD, MYOD1, CYP4F32P, IGHV3-42, RP11-294C11.3, AC006548.26, AC073464.11,
AP000362.1, CASP1P1, CH17-60O17.1, CH17-60O17.4, CTD-2272G21.1, CTD-2526L21.2, CTD-2587H24.4, CTD-2651B20.2, DUX4L10, DUX4L11, DUX4L14, DUX4L15, ENSAP3, FAM8A3P, FGFR1OP2P1, GAGE12C, GAGE12D, GKN3P, HBZ, HMGB1P29, IGHV3-79, IGLV3-29, IGLV7-46, KRTAP8-2P, MAGEB2,
MGAT2P1, MRPL50P1, MTCO2P4, MYCLP2, NCOR1P3, OR8S21P, PPP1R26P3, PPP1R2P5, RP1-66C13.4, RP11-1149M3.2, RP11-130N24.2, RP11-16F15.4, RP11-179A10.3, RP11-197B12.1, RP11-294C11.11, RP11-300I6.5, RP11-366M4.14, RP11-408E5.4, RP11-432M8.19, RP11-544M22.3, RP11-636N17.1, RP11-983G14.2, RP4-607J2.1, RPL7P3, RPP40P2,
SSR1P2, TRBV12-2, TRIM43CP, TRIM51BP, UGT1A5, UNCX, USP17L12, USP17L21, VDAC1P12, VN1R91P, LA16C-349E11.1, GATA5, RP6-24A23.6, OR10R3P, MYF5, SBK2, PAX7, PAGE2, MNX1, CHRND, TAC3, RP1-302G2.5, TNNI1, F13A1, GPR179,
RP11-320N7.1, RAPSN, AC006022.4, AF238380.8, FAM166AP1, FGF4, FIGLA, IL6RP1, MS4A13, OR7E83P, RP11-230C9.1, RP5-1100H13.3, RP5-831C21.1, SPIC, TRIM49D1, YY1P1, ACTC1, L1CAM, FNDC5, MYH7, SMYD1, C6orf15, CDX2, HOXB8, MYMK,
NCAPGP2, MAGEB6, XAGE1A, UTS2R, KCNH2, HOXB6, BECN2, LBX1, CKM, MYOG, LHX6, NPY5R, MSTN, BPIFA1, BEND4, MYBPC1, MYL11, HOXB5, GABRA3, WNT3A, ADGRA1, NOP56P2, AVPR2, CDH15, TNNT2,
SOX8, ALPK3, DUSP9, OR2W3, KCNQ2, PRRT4, KLHL41, CHRNA1, HOXB9, EPHA7, FLT4, CBFA2T3, FOXD3, PRAME, FXYD6, PITX3, NRAP, SGCA, SP9, MYO18B, NNAT, GZMB, SAGE1, ACTA1, NKX2-4,
RP11-775A1.2, MB, SOX21, RP11-723C11.2, TCF15, XIRP2, CAV3, KLK8, DUSP13B, ACTB, FITM1, TNNC1, NES, HOXB3, TNFRSF13C, DUX4L13, GH2, IGHVII-65-1, MAPK15, PRR35, IGFBPL1, MYF6, HS3ST5, HMX1, MGAT5B,
GALNT13, MAGEA4, MYBPH, AMH, JPH1, TP73, CHRNA4, LHX1, KLHL40, MAGEA2, GATA4, VASH2, ARPP21, MYO3A, MAGEA1, GATM, PAGE5, FGFR4, CHRNG, HOOK1, LAD1, RASGRF1, ARHGAP4, TRIM58, ILF3,
ELMOD1, AC079987.2, RP13-26D14.2, TRGV2, FAM163B, PRF1, RBFOX1, MUSK, GPC2, EN2, CHRNB1, TMEM229A, LTK, NKX3-2, BMP7, RP1-85D24.1, GABRQ, MEGF10, CA2, BSN, TBX20, LYPD6, BHLHE23, CARD18, GRPEL2P3,
IGHV7-81, IGLC3, OR2AT2P, OR7E163P, RP11-273P3.1, RP11-63E5.1, DLL1, SCGB1C1, TRDV2, RP11-551L14.8, INSM1, MYCL, HEY1, HAND1, TNNT3, MPO, NCAM1, VSIG2, QRFPR, DOK7, PRDM13, LIN28B, SFTA3, COX6A2, NKAIN4,
CBX2, HJV, POLE, OLIG1, GBX1, HOXB4, SMPX, KCNJ4, MEIOB, TIE1, NUCKS1, IGKV1OR-2, HBB, PRPH, GNAZ, FRMPD1, OR2T8, LRRC17, RP11-415I12.2, CTD-2318O12.1, NUP210P1, RP11-169D4.4, RPL23AP28, COBL, FOLR1
